# spermatogenesis (GO:0007283)

Organism: Caenorhabditis elegans
Source: WormEnrichr library GO Biological Process GeneRIF
Set type: genes linked to the term through PubMed papers that mention both

Genes (46):
gld-3 fog-3 rrf-3 srb-13 ifet-1 rsd-6 msh-5 folt-1 rsd-2 fog-1 snf-10 cdk-11.2 spe-47 cul-2 spr-5 puf-8 alg-5 tra-1 cdk-11.1 cyl-1 ife-2 top-2 cacn-1 fem-3 gck-3
fbf-2 csr-1 vbh-1 tiar-1 spe-45 alg-4 cdc-48.1 fbf-1 fem-1 alg-3 cyb-1 htas-1 wdr-5.1 gld-1 zyg-1 eri-1 pgl-1 glh-1 met-2 unc-119 cpb-3
